histone H4 reader activity
Dictyostelium discoideum, Gene Ontology annotations

A histone reader that specifically binds either to an unmodified histone H4 or a form modified by a post-translational modification on a specific residue. The most common PTMs on histones are methylation, acetylation and phosphorylation.

Identifier: GO:0140008
Parent terms: is a histone reader activity
Child terms with annotated genes: histone H4K20me2 reader activity (2)
Aspect: molecular function
Evidence codes: IBA biological aspect of ancestor

Genes annotated directly (1):
- DDB_G0284153 (hypothetical protein): enables, IBA

Further genes annotated to more specific terms (2):
- DDB_G0286539 (hypothetical protein)
- DDB_G0283749 (hypothetical protein)
